Organism: Homo sapiens
Source: CellMarker 2.0
Tissue: Lung
Condition: Lung Cancer

Marker genes (3):
- CD3: experiment (PMID 31915129, 32822576)
- CD8A (CD8 subunit alpha): reported as CD8; experiment (PMID 32822576)
- TNFRSF8 (TNF receptor superfamily member 8): reported as CD30; experiment (PMID 35108060)

Cell type: T cell, Lung, Lung Cancer
Cell Ontology: CL:0000084
Papers: Computational Staining of Pathology Images to Study the Tumor Microenvironment in Lung Cancer. Cancer research 2020 (PMID 31915129) | Therapy-Induced Evolution of Human Lung Cancer Revealed by Single-Cell RNA Sequencing. Cell 2020 (PMID 32822576) | Lung cancer scRNA-seq and lipidomics reveal aberrant lipid metabolism for early-stage diagnosis. Science translational medicine 2022 (PMID 35108060)
